Organism: Gallus gallus
Source: Gene Ontology annotations
Aspect: cellular component
Evidence codes: IBA biological aspect of ancestor; IEA electronic annotation

Genes annotated directly (5):
- DUOX1: part of, IBA
- NCF2 (neutrophil cytosolic factor 2): part of, IEA; IBA
- NCF4 (neutrophil cytosolic factor 4): part of, IEA; IBA
- NOX5: part of, IBA
- RAC1 (ras-related C3 botulinum toxin substrate 1 (rho family, small GTP binding protein Rac1)): part of, IEA

Genes annotated directly: part of, IBA; IEA (5):
- NOX3
- NCF1C (neutrophil cytosolic factor 1C pseudogene)
- CYBA (cytochrome b-245 alpha chain)
- NOXA1
- NOX1

GO term: NADPH oxidase complex
A enzyme complex of which the core is a heterodimer composed of a light (alpha) and heavy (beta) chain, and requires the cytosolic regulatory subunits at least NCF1/p47-phox, NCF2/p67-phox, NCF4/p40-phox and the small GTPase RAC1 or RAC2 for activity. Functions in superoxide generation by the NADPH-dependent reduction of O2.
Identifier: GO:0043020
Parent terms: is a plasma membrane protein complex; is a oxidoreductase complex
